# IRX3 (iroquois homeobox 3)

Organism: Homo sapiens
Source: ChEA3 tissue library, other lower GI
Content: genes co-expressed with the factor in samples of this tissue

Co-expressed genes (300):
CXCL14, PLAAT3, C2CD4B, KRT7, SLPI, HNF1B, TSPAN15, ANKRD55, CDA, TSPAN1, MT2A, DHRS3, B4GALNT3, GAST, PAX8, EDN1, NUPR1, BACE2, SNX29, SH2D3A, ADGRF1, C4BPA, COMP, KIF12, SLC30A2,
PCDH17, DUSP23, MT1M, C6orf141, GPAA1P2, PAEP, ABCC3, SFN, GPRC5C, TMPRSS13, RPL17P22, DDX52, PNPT1, RP11-1223D19.1, FXYD2, GPX3, EFNA1, MT1H, SLC16A3, SH2D4A, TMPRSS4, MTF1, MT1G, S100A1, APOL1,
CLCF1, PALM3, GADD45A, TUBA4A, CYS1, RAD54L2, DEPP1, ANKRD20A1, SRD5A3, PLAAT4, SYTL3, RETREG1, INHBB, PROSER2, AC004019.10, FAM149A, LIMS4, CLDN4, TMEM92, ACKR1, SLC6A12, HABP2, DPP9, PHAF1, GRB7,
RPSAP51, HOXB6, ICOSLG, CASZ1, HAP1, LIMS3, MAP7, MUC20, FOXB1, ATG9B, C11orf52, CD200, TRIM27, TCN1, G0S2, SELENOS, UCP2, MT1L, CLDN10, SLAMF6, TTC39A, ORMDL2, CLEC4E, TMEM140, WHAMM,
LRRFIP1, LIMK2, PILRB, CMTM7, EXPH5, AC073065.3, FXYD3, GGTLC5P, GGT3P, LARP1B, RAB40B, PPP1R13L, C12orf75, ADAMTS6, PHYHIPL, GPX1, SLC35E1, GPAA1P1, CASTOR1, FOXP1, ICA1, PRRG3, HEBP2, DYNC1I2, AC025335.1,
CLIP1, ABCA7, MT1E, ZMYND8, GGT2P, MRPS2, RP5-1187M17.10, MEMO1, IER3, LTBR, SCCPDH, RORC, PDZK1IP1, UPF2, MAFF, LRRC8E, TARM1, PEDS1, CDK2AP2, IRX5, PPP1R3G, CLDN3, GBP1P1, NNMT, GGTLC3,
NMT1, PLCB4, MAGIX, ZNF688, RPS6KA2, ARHGEF38, MT1F, MPHOSPH8, CYB5B, WNT7B, POLN, KLK11, JPT1, TMC4, C15orf62, CABP4, DBNDD1, KCNJ14, RNF39, TNFAIP2, RAPGEF3, HM13, CARHSP1, PLEKHN1, PLXNA3,
LA16C-431H6.6, CICP27, AP2A2, E2F3P2, DEFB1, GPAT4, MFSD12, TMEM134, JPT2, HRK, FAM177A1, ZNF556, SLC60A1, AC108938.5, ARSD, SERINC2, ISG20, ZCCHC2, AC019109.1, PER2, LRRD1, C19orf33, MAL, TTC9, ABHD11,
PANX2, B3GALT4, CAPN8, GLT1D1, RP11-566K19.12, C3orf62, EIF5B, IRX6, CSTB, DMTN, BNIPL, RP4-701O16.5, AIMP1, CFAP97D1, DOCK8-AS1, CMB9-22P13.1, FTLP6, SPSB2, CNKSR1, ATOH8, YIPF4, SLC35E3, DESI1, SYAP1, CCL14,
FOXH1, DCPS, COX20, RHPN2, PRR22, TRNP1, MANSC1, ZNF383, KCNG4, ZDHHC18, PLEKHM1, RDH13, SMARCC1, GJB1, GALE, FILIP1, HDAC7, SLCO4A1, RP11-820K3.3, CTC-479C5.12, VRK3, ECSCR, PSD4, BICDL2, THBD,
RP11-680E19.1, PRRG4, DIPK1B, USP4, PERM1, CD28, SEC11C, CEP104, ARHGEF35, BICDL1, GGT1, TNFSF10, SLC25A35, EPS8L1, TTPAL, KRCC1, MTG2, TOM1, ARG2, UQCRHL, CPTP, PRXL2C, CARD14, CTRC, ERC2,
MRNIP, ATP5ME, IWS1, TSLIG3C, GFOD2, R3HDM4, RBM22P2, NHERF2, SPRYD4, MLPH, DDX27, RASAL1, AC069542.1, CCL16, ATP6V0E1, RSPH3, TMC5, OPRD1, PHACTR4, IL6R, CFDP1, HINFP, TBX6, OPA3, SCRG1
